# GO0015914 phospholipid transport

Organism: Homo sapiens
Source: miEAA, miRWalk GO mature

microRNAs (32):
hsa-let-7b-5p, hsa-miR-1229-3p, hsa-miR-124-3p, hsa-miR-1260b, hsa-miR-128-3p, hsa-miR-130a-3p, hsa-miR-130b-3p, hsa-miR-140-3p, hsa-miR-149-5p, hsa-miR-181a-5p, hsa-miR-185-5p, hsa-miR-192-5p, hsa-miR-193b-3p, hsa-miR-19b-3p, hsa-miR-215-5p, hsa-miR-223-3p, hsa-miR-26b-3p, hsa-miR-26b-5p, hsa-miR-30a-5p, hsa-miR-30c-2-3p, hsa-miR-32-5p, hsa-miR-324-5p, hsa-miR-335-5p, hsa-miR-615-3p, hsa-miR-744-5p,
hsa-miR-769-5p, hsa-miR-877-3p, hsa-miR-92a-3p, hsa-miR-92b-3p, hsa-miR-93-5p, hsa-miR-96-5p, hsa-miR-98-5p
